GO term: transferase complex
Species: Bos taurus
Database: Gene Ontology annotations
Description: A protein complex capable of catalyzing the transfer of a group, e.g. a methyl group, glycosyl group, acyl group, phosphorus-containing, or other groups, from one compound (generally regarded as the donor) to another compound (generally regarded as the acceptor).
Identifier: GO:1990234
Parent terms: is a catalytic complex
Child terms with annotated genes: ubiquitin ligase complex (273); EKC/KEOPS complex (4); glycosylphosphatidylinositol-N-acetylglucosaminyltransferase (GPI-GnT) complex (6); palmitoyltransferase complex (8); acetolactate synthase complex (1); CAAX-protein geranylgeranyltransferase complex (2); glycine cleavage complex (6); protein farnesyltransferase complex (2); Rab-protein geranylgeranyltransferase complex (4); oligosaccharyltransferase complex (14); fatty acid elongase complex (2); protein N-acetylglucosaminyltransferase complex (1); ubiquitin conjugating enzyme complex (8); mannosyltransferase complex (6); 4-aminobutyrate transaminase complex (1); polyprenyl diphosphate synthase complex (4); Atg12-Atg5-Atg16 complex (5); methyltransferase complex (89); fatty acid beta-oxidation multienzyme complex (2); GPI-anchor transamidase complex (5); oxoglutarate dehydrogenase complex (7); methionine adenosyltransferase complex (3); transferase complex, transferring phosphorus-containing groups (237); SUMO ligase complex (7); tRNA-guanine transglycosylase complex (1); 2-(3-amino-3-carboxypropyl)histidine synthase complex (2); branched-chain alpha-ketoacid dehydrogenase complex (4); oxoadipate dehydrogenase complex (2); acetyltransferase complex (93); sulfurtransferase complex (9); GTPBP3-MTO1 complex (2)
Aspect: cellular component
Further genes annotated only to more specific terms: 762
Evidence codes: IEA electronic annotation

Genes annotated directly: part of, IEA (8):
WDR77 UFL1 PIAS4 QTRT1 SEPSECS THG1L CDK5RAP3 DDRGK1
